# ZNF133 (zinc finger protein 133)

Organism: Homo sapiens
Source: ChEA3 tissue library, lung
Content: genes co-expressed with the factor in samples of this tissue

Co-expressed genes (300):
KRT18P34 RAB40A RAB40AL HNRNPA1P45 RP11-290D2.5 RPL7AP3 RP11-275F13.3 HMGN2P21 MFAP1P1 RP11-52B19.1 RP11-388M20.7 NXF4 RP11-366M4.17 UBE2V2P1 SLC25A51P2 MIPEPP3 RP11-328C8.2 LSM6P2 CTD-2547E10.6 RPS3AP30 CTD-2666L21.1 AP000866.1 HSPD1P16 CLRN1 ZNF57
RP11-214K3.25 MYO1H IGSF5 ZNF491 CLCNKB RP11-423E7.1 RP11-467L13.4 ATP5PBP1 AC068522.4 TIMM8A EEF1E1-BLOC1S5 RP11-407P15.1 BMS1P2 RP11-883G10.1 PES1P2 KRT18P28 UBE2L4 GLUD1P2 ATP5PDP2 ZNF501 AC105052.1 SPATA3 FCRLB GLUD1P6 SUGT1P3
FAM86HP NTN3 AC073465.1 AC006994.1 ERCC8 RP11-104G3.2 RP11-111F5.5 ZBTB45P1 CH17-13I23.3 EIF1P2 CIBAR1 CDIPTOSP AC010980.2 RP11-235E17.2 UQCC3 CDC42P3 GAPDHP54 AC068134.10 PLAC8L1 RPL36AP43 RPP40 TPTE2P5 AC009474.2 RP11-159D12.5 AC007326.1
RP1-130L23.1 GSTP1P1 RP4-777O23.3 SMIM26 RPL23AP55 RP11-58A17.2 GLUD1P3 RP11-98J23.2 AC079305.5 CENPS-CORT GAPDHS IFT43 BMS1P17 LINC01347 ZNF761 AC007365.4 ZNF337 TTC23 BEX2 KRT18P67 BMS1P1 GPATCH2L RP11-592N21.1 FAM27B AC068279.3
KCNJ13 HMGB3P6 AADACL3 RP11-80H5.5 KCNJ10 NCOR1P1 SLC39A4 NPIPP1 C19orf18 RALGAPA1P1 RP5-1053E7.2 KIZ OR1J1 FAM86B1 SLC25A18 CALM2P4 ZNF512 ABHD11 MEAK7 PDE4DIPP4 EIF4ENIF1 PRIM2 ZNF561 NAT9 LSM5
RP11-392E22.5 RP11-235E17.5 NR2E3 MCHR2 RP11-571F15.2 KRTAP10-5 TEX29 HNRNPA1P29 RECQL5 RPS10P5 ZFP41 DEFB109D METTL17 PLGLB1 ZNF823 BMS1P4 YAE1 ALKBH6 PTRH2 CYP4F25P VPS16 RPL7P35 ERVK3-1 ADAM20P1 SYNJ2BP-COX16
PTS ZKSCAN2 DUXAP9 AC092835.2 CTD-2116N17.1 IQCC RP1-186E20.1 DEFB109A KDM8 ADIRF RP11-403F21.4 ITIH1 DEPDC7 CXADRP3 NEURL4 CTB-79E8.3 NDUFB7 TPTE2 GCSHP5 RP11-106M3.2 WDR27 RP11-114H24.4 ANKRD10 CYP4F35P SLC38A3
AC010642.2 NT5DC4 C14orf93 PIGHP1 RP11-43F13.1 NBEAP3 ALX3 OPLAH AC027612.6 DHX35 OVOL2 RP11-250H24.2 NDUFAF6 MTERF1 SULT1A3 TPBGL AC139085.2 LA16C-60H5.7 RP3-511B24.5 SRGAP2 OXCT2P1 NOL12 MICE NBPF1 RP11-100G15.12
ENPP7P4 LGALS17A GTF2IP12 NUP62CL H2BC20P AP000361.2 RP11-241F15.3 L3HYPDH CSPG4P5 NKAPP1 ETV2 NDUFA13 MRPS26 MISFA FRG1EP LAGE3 PTPRVP ULK4P2 TRIM32 ZNF607 NUS1P2 TTC36 FAM151A ZNRD2 ZFP90
UBE2L2 KRT8P47 NLRP3P1 RP11-267J23.4 SDHAP1 RP11-274B21.13 CSPG4P11 PGAM2 RNASE7 RP11-551L14.8 IFITM4P UBE2Q2P16 LIN37 SNX18P26 ZNF93 ZNF550 YTHDF3 RP11-69H7.2 CCL27 CTC-448F2.6 RP11-73B2.6 AC009120.3 RBBP4P2 AC006116.20 ACMSD
AC090774.2 KNG1 RP11-508N22.9 AC073464.7 GARNL3 RP11-182J1.14 SLC67A1-AS ZNF518A SBF2 RP11-281J9.1 MTX2 KRT18P60 CDRT15 CTD-2285G11.1 PCBP2P1 PDXDC2P SMURF2P1 SNRPD2P1 LBX2 RP11-1281K21.2 FAM182B TMEM147 VWDE ADAM21 HCG22
PARGP1 MRPS6P2 OR6E1P MRPL35P3 ULK4P1 RSU1P3 RP5-867C24.1 RP11-303G3.6 RP11-346J10.2 AGAP13P BP-2171C21.2 CCDC196 PFN1P4 TRIM26BP RP11-697N18.3 PPIEL CCDC150P1 RPL23AP34 SUPT7L RP11-84A14.6 RP11-613H2.1 RP11-644F5.15 AC131097.4 OR52V1P RP11-576N17.3
